# developmental and epileptic encephalopathy 82

Organism: Danio rerio
Source: Alliance of Genome Resources disease annotations
Evidence codes: IEA electronic annotation; TAS traceable author statement

A developmental and epileptic encephalopathy characterized by onset of seizures in the first year of life, hypotonia, feeding difficulties, severely impaired intellectual development, and global developmental delay that has material basis in homozygous or compound heterozygous mutation in the GOT2 gene on chromosome 16q21.

Associated genes (2):
- got2b (glutamic-oxaloacetic transaminase 2b, mitochondrial): implicated via orthology, IEA based on GOT2 (Hsa)
- got2a (glutamic-oxaloacetic transaminase 2a, mitochondrial): implicated, TAS PMID:31422819 | implicated via orthology, IEA based on GOT2 (Hsa)

Identifier: DOID:0080715
Synonyms: DEE82; deficiency of mitochondrial glutamate oxaloacetate transaminase; early infantile epileptic encephalopathy 82; EIEE82; GOT2 deficiency; GOT2-RELATED CONDITION
Parent terms: is a early infantile epileptic encephalopathy; is a autosomal recessive disease; is a developmental and epileptic encephalopathy
